glucosamine-containing compound metabolic process
Homo sapiens, Harmonizome dataset GO Biological Process Annotations 2025

The chemical reactions and pathways involving glucosamine-containing compounds (glucosamines). (Gene Ontology, GO_1901071)

Link: http://amigo.geneontology.org/amigo/term/GO:1901071
Set type: biological process
Association: gene-biological process associations from curated gene annotations
Measurement: association by literature curation

Genes (15):
- CHST6 (carbohydrate sulfotransferase 6)
- OGA (O-GlcNAcase)
- CHST1 (carbohydrate sulfotransferase 1)
- CHST7 (carbohydrate sulfotransferase 7)
- NAGK (N-acetylglucosamine kinase)
- CHST4 (carbohydrate sulfotransferase 4)
- RENBP (renin binding protein)
- CHST2 (carbohydrate sulfotransferase 2)
- CHIA (chitinase acidic)
- EXTL2 (exostosin like glycosyltransferase 2)
- CHST3 (carbohydrate sulfotransferase 3)
- MOGAT3 (monoacylglycerol O-acyltransferase 3)
- PGM3 (phosphoglucomutase 3)
- LARGE1 (LARGE xylosyl- and glucuronyltransferase 1)
- CHST5 (carbohydrate sulfotransferase 5)
